Relations of Homo sapiens GOSR1 in curated interaction databases, through Pathway Commons

GOSR1 interacts with APEX1 (BioGRID) [PMID 28986522]; APP (BioGRID) [PMID 21832049]; ARL1 (BioGRID) [PMID 35844135]; ATAD1 (IntAct/BioGRID) [PMID 24843043]; ATG2A (IntAct) [PMID 31412244]; ATP6AP2 (IntAct/BioGRID) [PMID 26496610]; B3GAT1 (BioGRID) [PMID 34079125]; BET1 (IntAct/BioGRID/HPRD) [PMID 9094723, 11927603, 29568061, 33961781]; BET1L (BioGRID/HPRD) [PMID 11927603, 12388752, 35271311]; BNIP1 (BioGRID) [PMID 35271311]; BSCL2 (BioGRID) [PMID 33961781]; BTNL9 (BioGRID) [PMID 33961781]; CAV1 (BioGRID) [PMID 34079125]; CDK7 (BioGRID) [PMID 36042349]; CFTR (IntAct) [PMID 36012204]; CHST7 (BioGRID) [PMID 33961781]; CLEC12A (IntAct/BioGRID) [PMID 26186194, 28514442, 33961781]; CSGALNACT2 (IntAct/BioGRID) [PMID 28514442, 33961781]; CTLA4 (BioGRID) [PMID 33961781]; DSC1 (BioGRID) [PMID 20562859]; DYNC1I2 (BioGRID) [PMID 28718761]; EBAG9 (BioGRID) [PMID 34079125]; EBI3 (HPRD) [PMID 12121660]; EDAR (BioGRID) [PMID 33961781]; ELOVL5 (BioGRID) [PMID 34079125].
GOSR1 interacts with ESR1 (IntAct/BioGRID) [PMID 31527615]; ESR2 (BioGRID) [PMID 29509190]; FAM9C (BioGRID) [PMID 33961781]; FHIP2A (IntAct/BioGRID) [PMID 34882091]; FMO1 (HPRD) [PMID 9094723]; FNTB (BioGRID) [PMID 35271311]; GABARAPL2 (HPRD) [PMID 10747018]; GJD3 (BioGRID) [PMID 34079125]; GOSR2 (BioGRID/HPRD) [PMID 9094723, 35271311]; GPR182 (IntAct/BioGRID) [PMID 28298427]; H4C1 (BioGRID) [PMID 30804502]; H4C11 (BioGRID) [PMID 30804502]; H4C12 (BioGRID) [PMID 30804502]; H4C13 (BioGRID) [PMID 30804502]; H4C14 (BioGRID) [PMID 30804502]; H4C15 (BioGRID) [PMID 30804502]; H4C16 (BioGRID) [PMID 30804502]; H4C2 (BioGRID) [PMID 30804502]; H4C3 (BioGRID) [PMID 30804502]; H4C4 (BioGRID) [PMID 30804502]; H4C5 (BioGRID) [PMID 30804502]; H4C6 (BioGRID) [PMID 30804502]; H4C8 (BioGRID) [PMID 30804502]; H4C9 (BioGRID) [PMID 30804502]; HNF4A (BIND) [PMID 14988562].
GOSR1 interacts with HRAS (IntAct/BioGRID) [PMID 30194290]; HSD3B7 (BioGRID) [PMID 34079125]; INSR (IntAct/BioGRID) [PMID 35384245]; KCNA2 (BioGRID) [PMID 33961781]; KCNE3 (BioGRID) [PMID 33961781]; KCNK3 (IntAct) [PMID 36012204]; KIR2DL1 (BioGRID) [PMID 33961781]; KRAS (IntAct/BioGRID) [PMID 30194290]; KRTCAP3 (BioGRID) [PMID 33961781]; LAMP2 (BioGRID) [PMID 34079125]; LAMTOR1 (BioGRID) [PMID 34079125]; LMNA (BioGRID) [PMID 32344865]; MARCHF1 (BioGRID) [PMID 33961781]; MIF (BioGRID) [PMID 35271311]; MOSPD2 (IntAct) [PMID 29858488]; MRAP2 (IntAct/BioGRID) [PMID 28514442, 33961781]; NAPA (IntAct/BioGRID/HPRD) [PMID 8636227, 30833792, 33961781, 35271311]; NBAS (BioGRID) [PMID 35271311]; NRAS (IntAct/BioGRID) [PMID 30194290]; NSF (IntAct/BioGRID/HPRD) [PMID 8636227, 20562859, 35271311]; OCRL (IntAct) [PMID 25107275]; OTULINL (BioGRID) [PMID 31056421]; P2RY2 (BioGRID) [PMID 33961781]; PCDHGA6 (BioGRID) [PMID 33961781]; PDE3A (BioGRID) [PMID 33961781].
GOSR1 interacts with PHB2 (BioGRID) [PMID 26344197]; PKP1 (IntAct/BioGRID) [PMID 20562859]; PLPP4 (BioGRID) [PMID 33961781]; PTP4A2 (BioGRID) [PMID 36300783]; PTPN1 (IntAct/BioGRID) [PMID 26496610]; PTPRCAP (BioGRID) [PMID 33961781]; RAB2A (BioGRID) [PMID 34079125]; RAB5C (IntAct/BioGRID) [PMID 26496610, 34079125]; RAB7A (BioGRID) [PMID 34432599]; RAB9A (BioGRID) [PMID 34079125]; RER1 (BioGRID) [PMID 35271311]; RNF149 (BioGRID) [PMID 33961781]; SAAL1 (BioGRID) [PMID 33961781]; SAR1A (BioGRID) [PMID 35844135]; SAR1B (BioGRID) [PMID 35844135]; SASH3 (HPRD) [PMID 9094723]; SCFD1 (IntAct/BioGRID) [PMID 20562859, 35271311]; SEC22B (IntAct/BioGRID/HPRD) [PMID 9094723, 20562859, 28514442, 33961781]; SLC35E1 (BioGRID) [PMID 35271311]; SNAP25 (BioGRID) [PMID 9325254]; SNAP29 (BioGRID) [PMID 33961781]; SNTG2 (BioGRID) [PMID 27404360]; SRPRB (IntAct/BioGRID) [PMID 28514442]; STX11 (IntAct/BioGRID) [PMID 28514442, 33961781]; STX12 (IntAct/BioGRID) [PMID 22939629, 26186194, 28514442, 33961781].
GOSR1 interacts with STX18 (BioGRID) [PMID 35271311]; STX3 (IntAct/BioGRID) [PMID 26186194, 28514442, 33961781]; STX5 (BioGRID/HPRD) [PMID 9094723, 9325254, 9647643, 11927603, 12388752]; STX6 (IntAct/BioGRID) [PMID 26186194, 28514442, 33961781]; STX7 (IntAct/BioGRID) [PMID 26186194, 28514442, 33961781]; STX8 (BioGRID) [PMID 33961781]; TGOLN2 (IntAct/BioGRID) [PMID 29568061, 35696571]; TMEM150A (IntAct/BioGRID) [PMID 28514442]; TMEM17 (IntAct/BioGRID) [PMID 26638075]; TMEM200A (IntAct/BioGRID) [PMID 28514442, 33961781]; TMEM216 (IntAct/BioGRID) [PMID 26638075]; TMEM59 (BioGRID) [PMID 33961781]; TMEM74 (BioGRID) [PMID 33961781]; TNFSF11 (IntAct/BioGRID) [PMID 26186194, 28514442, 33961781]; TRIM67 (BioGRID) [PMID 36215168]; TTYH1 (BioGRID) [PMID 33961781]; UNC93B1 (IntAct/BioGRID) [PMID 30833792]; USE1 (BioGRID) [PMID 33961781, 35271311]; USO1 (BioGRID/HPRD) [PMID 11927603]; VAMP3 (BioGRID) [PMID 35271311]; VAMP4 (IntAct/BioGRID) [PMID 28514442, 33961781]; VAMP5 (IntAct/BioGRID) [PMID 30833792, 33961781]; VAPA (IntAct/BioGRID) [PMID 26496610]; WIPI1 (BioGRID) [PMID 33499712]; YKT6 (BioGRID/HPRD) [PMID 11927603, 12388752].
GOSR1 interacts with ZFPL1 (BioGRID) [PMID 34079125]; ZRANB1 (BioGRID) [PMID 35944360]; ZW10 (BioGRID) [PMID 35271311].